# PAWR

Organism: Homo sapiens
Source: Enrichr library Enrichr Submissions TF-Gene Coocurrence
Set type: genes that most often occur with a transcription factor in gene lists submitted by users
Resource: http://amp.pharm.mssm.edu/Enrichr

Genes (299):
ABCA1 ABLIM1 ACTA2 ACTN1 ADAMTS1 ADM AHNAK AHR AJUBA AKAP12 ALCAM AMOTL2 ANK3 ANXA1 ANXA2 ANXA3 APP ARHGAP29 ARID5B ASNS ATF3 ATP1B1 AURKB BASP1 BCAT1
BHLHE40 BTG1 BTG2 CADM1 CALD1 CAV1 CAVIN1 CCN1 CCN2 CCND1 CCND2 CD44 CD55 CD9 CDH1 CDH2 CDK1 CDK6 CDKN1A CEBPB CEBPD CELSR1 CHEK2 CITED2 CLIC4
CLU CNN2 CNN3 COL12A1 COL1A1 COL1A2 COL4A1 COL4A2 COL5A1 CRIM1 CSRP1 CSRP2 CSTB CTDSP2 CTSC CXCL12 CYP1B1 DAB2 DDAH1 DDIT4 DDR2 DHRS3 DLC1 DNPEP DPYSL2
DPYSL3 DSP DST DUSP1 DUSP4 DUSP5 DUSP6 EDN1 EFEMP1 EFNB2 EGFR EGR1 EGR2 ELOVL6 EMP1 ENAH ENC1 EPAS1 EPHA2 EPHA4 ERRFI1 ETS1 ETS2 EZR F2R
F3 FABP5 FANCA FAT1 FBN1 FERMT2 FGFR1 FHL1 FHL2 FLNB FN1 FOS FOSL2 FST FSTL1 GADD45A GADD45B GADD45G GDF15 GJA1 GPI GPRC5A GSN HBEGF HES1
HHAT HMGB2 HMOX1 HOOK1 HOOK2 HSP90AA1 HSPA8 HSPB1 ID1 ID2 ID3 IER3 IGF1R IGFBP2 IGFBP3 IGFBP5 IGFBP7 INHBA IRS1 IRS2 ITGA3 ITGA6 ITGAV ITGB1 ITM2C
JAG1 JUN JUNB JUP KLF4 KLF5 KLF6 KRT18 KRT8 LAMC1 LDLR LGALS1 LGALS3 LIMA1 LMNA LMNB1 LMO7 LOX LOXL2 LPAR1 LPP LRIG1 MAFF MAP3K1 MARCKS
MCAM MET MKI67 MLF2 MRTFA MTHFD2 MYC MYH9 MYL9 MYLK MYO10 MYO1B MYOF NCOA3 NDRG1 NEDD4L NEDD9 NFIB NFKBIA NIBAN1 NR2F2 NRIP1 NRP1 PALLD PCDHB16
PDLIM1 PDLIM5 PDPK1 PERP PFKP PHLDA1 PHLDB2 PIGU PIK3R1 PIM1 PITRM1 PKN1 PKP2 PLK2 PLOD2 PLPP3 PMAIP1 PMEPA1 POLR1G PPP1R12A PRG2 PRKCSH PRNP PRSS23 PSAT1
PTP4A3 PTPRF PTPRK PXDN RAI14 RBPMS RGS2 RHOB RND3 RRAS2 RRM2 RTN4 RUNX1 S100A10 S100A6 SDC4 SEMA3C SERPINB8 SERPINE1 SERPINE2 SGK1 SHROOM3 SLC2A1 SLC38A1 SLC38A2
SLC7A1 SLC7A11 SLC7A5 SMAD3 SMIM29 SOCS2 SOCS3 SOX4 SOX9 SPARC SPP1 SPRY1 STC2 TAGLN TAGLN2 TEAD1 TES TFRC TGFB2 TGFBI TGIF1 TGM2 THBS1 TIMP3 TINAGL1
TJP1 TJP2 TM4SF1 TMPO TNFAIP3 TNFRSF12A TNS3 TOP2A TPM1 TPM4 TRAF3 TUBB6 TXNIP TXNRD1 UGCG VCAN VCL VEGFA VIM VSIG2 WEE1 WWC1 ZFP36L1 ZFP36L2
